# REACTOME_SRC_ACTIVATES_STAT3_IN_A_QUANTITATIVE_MANNER_THROUGH_CADHERIN_11_CDH11_RAC1_AND_GP130_IL6ST

Organism: Mus musculus
Source: MSigDB 2026.2.Mm, Reactome pathways

SRC activates STAT3 in a quantitative manner, through Cadherin-11 (CDH11), RAC1 and gp130 (IL6ST)

Members (20):
Cbll1, Cdc42, Ctnna1, Ctnnb1, Ctnnd1, Ctsb, Ctsl, Ctss, Dock1, Elmo1, Farp2, Jup, Rac1, Rps27a, Src, Uba52, Uba52rt, Ubb, Ubc, Vav2

Exact source: R-MMU-9958810
